peri-centrosomal recycling endosome
Canis lupus familiaris, Gene Ontology annotations

A recycling endosome that is organized around the microtubule organizing center, close to the nucleus. This is the main recycling endosome of most cells. It receives input from the Golgi as well as recycled molecules from early endosomes.

Identifier: GO:0098832
Parent terms: is a recycling endosome
Aspect: cellular component
Evidence codes: IEA electronic annotation

Genes annotated directly (1):
- ADAMTS9 (ADAM metallopeptidase with thrombospondin type 1 motif 9): located in, IEA
